Organism: Homo sapiens
Source: ChEA3, Enrichr query co-occurrence library
Content: the 300 genes that most often appear with the factor in gene lists submitted for enrichment analysis

Co-occurring genes (295):
CD74, CTSS, CXCL10, LAPTM5, LY86, ITGB2, TYROBP, IRF1, FCER1G, FOS, MPEG1, PLEK, PTPRC, CD53, C1QB, HCK, CYBB, TOX4, STAT1, CD48, ICAM1, CSF1R, IL10RA, C1QA, CD83,
CXCR4, EGR1, ALOX5AP, PSMB9, CORO1A, ITGAL, C1QC, IKZF1, AIF1, CD14, FYB1, LGALS13, AURKB, CCL5, CD86, TNFRSF1B, HCLS1, CCL2, SOCS3, CSF2RB, GBP2, ATF3, FCGR2B, TGFBI, PSMB8,
FGL2, CD52, MYO1F, IRF7, SPI1, ARHGDIB, SRGN, CEBPB, SLC15A3, CTSC, RAC2, NCF4, LCP2, LYN, CYTH4, CD44, C3, TNFAIP3, NCF2, IFI30, NCKAP1L, EGR2, CLEC7A, RGS1, LSP1,
SEPSECS, SELPLG, TLR2, INPP5D, BLNK, C3AR1, GPR183, IL1B, SEC14L2, CYBA, IFIT3, LGALS3, ITGAM, IFITM3, IRF5, ZFP36, CD68, SELL, PIK3AP1, PRKCB, VIM, CASP1, IL7R, HOOK2, BHLHE40,
DOCK2, PTPN6, CTSH, HMOX1, S100A9, B2M, DLEC1, GPR65, SYK, IGSF6, LGALS3BP, JUNB, FERMT3, CD37, MAFB, PLD4, RNASE6, IL2RG, KLF4, COTL1, SAMSN1, LGMN, LAIR1, ANXA1, DUSP6,
JUN, ITM2C, CD69, S100A8, CDKN1A, MYC, CCR1, NCF1, SASH3, LITAF, CXXC1, CAPG, SLC11A1, NFKBIA, VCAM1, CD180, FCGR3A, APOE, ARHGAP45, RSAD2, CXCL16, CIITA, STAT3, BIRC3, EPSTI1,
LMO2, SAMHD1, CD38, LGALS1, DUSP12, THEMIS2, ISG15, NCOA3, CEBPA, CCR5, LPXN, FGR, ARHGAP30, SGK1, FGD2, CD84, ETS1, TNFAIP2, IFIT2, IER3, IFI44, CYTIP, TIMP1, CTSZ, RGS2,
PTGER4, APBB1IP, TINAGL1, CCL4, ISG20, CEBPD, DDR2, TLR7, SLAMF7, THBS1, LGALS9, MMP9, TBXAS1, IFITM1, ITGAX, VAV1, GADD45B, HOOK3, TNF, GBP4, CSTB, PLPPR3, RUNX1, CX3CR1, CD40,
MS4A4A, IFIH1, TXNIP, HAVCR2, KLF6, BCL3, CSF3R, ID2, BTK, TGM2, PRDM1, CD274, LYZ, TRAF3, STAT4, PYCARD, FLI1, CCND2, IRF4, NFIL3, BASP1, PTGS2, ARPC1B, LY6E, LTB,
S100A4, UNC93B1, GPNMB, UCP2, STING1, TNFSF10, CD36, XAF1, PLAUR, GBP5, PXDN, BCL6, MAP3K8, PLCG2, OAS2, ANXA2, F13A1, LILRB4, MX1, RGS10, BST2, PARP14, CCND1, SOCS1, CXCL2,
NLRC5, TCF7L2, PFKFB3, NFKBIZ, MNDA, S100A10, MSR1, PLAU, TLR1, FXYD5, STAB1, SLC7A7, BTG2, LST1, MYO1G, CD300A, IFIT1, NFKB1, CCR7, ARHGAP25, KCTD12, FN1, EVI2A, CCR2, ZFP36L1,
S100A6, GMFG, FOSL2, GRN, FABP5P1, RUNX3, KLF2, TRIB1, USP18, PSMB10, DOCK10, GIMAP4, CST7, EVI2B, SAMD9L, SP110, CD93, TNFSF13B, SLC38A1, DDIT4

Transcription factor: IRF8 (interferon regulatory factor 8)
